# positive regulation of phosphate metabolic process

Organism: Homo sapiens
Source: Harmonizome dataset GO Biological Process Annotations 2023
Set type: biological process
Association: gene-biological process associations from curated gene annotations
Measurement: association by literature curation

Any process that activates or increases the frequency, rate or extent of the chemical reactions and pathways involving phosphates. (Gene Ontology, GO_0045937)

Genes (31):
- AKR1B1 (aldo-keto reductase family 1 member B)
- AMH (anti-Mullerian hormone)
- ANG (angiogenin)
- APP (amyloid beta precursor protein)
- AVPR1B (arginine vasopressin receptor 1B)
- BCL10 (BCL10 immune signaling adaptor)
- BTBD10 (BTB domain containing 10)
- CCL5 (C-C motif chemokine ligand 5)
- CD244 (CD244 molecule)
- DHX34 (DExH-box helicase 34)
- DSCAM (DS cell adhesion molecule)
- EGF (epidermal growth factor)
- EGFR (epidermal growth factor receptor)
- EREG (epiregulin)
- FZD7 (frizzled class receptor 7)
- GLMN (glomulin)
- IFNG (interferon gamma)
- ILK (integrin linked kinase)
- ITGA6 (integrin subunit alpha 6)
- KCTD20 (potassium channel tetramerization domain containing 20)
- NCKAP1L (NCK associated protein 1 like)
- NELL1 (neural EGFL like 1)
- PSEN1 (presenilin 1)
- PTGES3 (prostaglandin E synthase 3)
- PTH (parathyroid hormone)
- PTH1R (parathyroid hormone 1 receptor)
- ROCK1 (Rho associated coiled-coil containing protein kinase 1)
- SDCBP (syndecan binding protein)
- SNCA (synuclein alpha)
- SRC (SRC proto-oncogene, non-receptor tyrosine kinase)
- THBS1 (thrombospondin 1)

Link: http://amigo.geneontology.org/amigo/term/GO_0045937
